Organism: Homo sapiens
Source: SignatureDB (Staudt laboratory)

Genes (294):
AARS1, ABCB9, ABI1, ACADVL, ACP1, ACTA1, ADA, ADD3, CRYBG1, AKR7A2, ALDH2, ALDH6A1, APBB3, ARID3A, ARL2BP, ARRB2, ASMTL, ASNS, ASS1, ASXL1, ATF4, ATF5, ATG13, DMAC2L, ATP6V0A1, ATPAF2, ATRX, BACH1, ADGRB2, BARD1, BCAT2, BCKDHA, BCKDHB, BCL7A, BCL9, BIRC5, BLK, BLOC1S1, BMI1, BMP7, BNIP3L, BRD8, BTG1, BTG2, BUD31, CHTOP, GATD3, C2CD3, OARD1, CABIN1, CADM1, CALCOCO2, CAMK1, CARS1, CBFA2T3, CBLB, CCDC28A, CCNG1, CCNG2, CD27, CD52, CDC25C, CDK19, CDKN1B, CDKN1C, CDS2, CEBPB, CEP135, CEP350, CHMP2A, CHRNA5, CIRBP, CLASP1, CLASP2, CLIC4, CLN3, CNIH1, COL9A2, CPNE1, CREG1, CSDC2, CSNK1G2, MIA2, CTDSP2, CUL4B, CUX1, CYTH1, CYTH2, DAAM1, DDB2, DDHD2, DDIT4, DDX23, DDX46, DECR1, DENND5A, DKFZP586I1420, DOK4, DRAP1, DVL1, EAPP, EIF1, EIF3J, ENO2, ENOSF1, ENTPD4, EPS15, ERGIC3, ETHE1, CYRIA, FBXO46, FCGRT, FLOT1, FOXO1, FUCA1, GABARAP, GCHFR, GGT1, GLB1, GNB3, GNS, GPLD1, GRHPR, GSN, GSTT1, GSTZ1, HADH, HAGH, HAX1, HDAC5, HEXA, H2AC18, HMGB2, HNRNPA3, HOXC5, HSF1, IARS1, IDH2, IFRD1, IGBP1, IGHG3, IGHM, IGL, IGLJ3, IL4R, ITPR2, ITPR3, KATNB1, KDELR1, KDM4A, DELE1, GARRE1, MARF1, KHDC4, KIFAP3, KLK3, LAPTM5, LGALS3BP, BORCS8-MEF2B, LPP, LRP10, LTA, LY86, LY96, MAP1LC3B, MAP2K3, MAP4K2, MAPK13, MARS1, MASP2, MED13L, MEF2A, MEGF9, MMP15, MTHFD2, NADK, NANS, NCF4, NCOR1, NDC80, NFE2L1, NFIC, NFIX, NIT1, NOTCH4, NR3C1, OGT, P4HA2, PCK2, PEX10, PEX11B, PEX5, PGAP2, PHF2, PHF21A, PHGDH, PJA2, PLCL2, PLXNB2, PMAIP1, PNOC, POLD4, POLR2C, PPP1R15A, PPP2R5A, PPP2R5C, PPP3R1, PQBP1, PRKCI, PRMT2, PRTN3, PTPRA, PTPRC, PTPRT, PYCR1, PYGB, RAB3GAP1, RASA1, RASGRP2, RASGRP3, RBCK1, RBM39, RBM5, NELFE, RNF103, S100A11, SARS1, SEC14L1, SEL1L3, SERPINI1, SETD1A, SIAH1, SLC16A3, SLC1A4, SLC1A5, SLC30A9, SLC35E2A, SLC3A2, SLC43A1, SLC7A5, SLIT1, SMAD5, SMARCB1, SMTN, SNPH, SP2, SPAG9, SPECC1L, SPG11, SPINT2, SPON1, STC2, WHR1, STXBP2, SUGP1, SURF1, TARS1, TBC1D2B, TCF12, TERF2, TES, TM9SF1, TMEM131, TOP2A, TOP3B, TOR1AIP1, TPP1, TRANK1, TRAPPC6A, TRIO, TRRAP, TSC2, TSC22D3, TSPAN31, TXN2, TYK2, UBE2J1, UQCR11, VAMP3, VAPB, VEGFA, VEZF1, VPS45, WARS1, WDTC1, WIPF2, WIPI2, GET1, XPC, XPOT, YARS1, ZBTB22, ZC3H11A, ZKSCAN1

Gene list: GLUTAMINE STARVE UP
